Organism: Rattus norvegicus
Source: Gene Ontology annotations
Aspect: biological process
Evidence codes: ISO sequence orthology

Genes annotated directly (2):
- Dnm2 (dynamin 2): involved in, ISO
- Wasl (WASP like actin nucleation promoting factor): involved in, ISO

GO term: negative regulation of membrane tubulation
Any process that stops, prevents or reduces the frequency, rate or extent of membrane tubulation.
Identifier: GO:1903526
Synonyms: down regulation of membrane tubulation; down regulation of plasma membrane tubulation; down-regulation of membrane tubulation; down-regulation of plasma membrane tubulation; downregulation of membrane tubulation; downregulation of plasma membrane tubulation
Parent terms: is a negative regulation of cellular component organization; is a regulation of membrane tubulation
Regulates: negatively regulates plasma membrane tubulation
